Organism: Mus musculus
Source: miEAA, GO Annotations indirect mature

microRNAs (98):
- mmu-let-7b-5p
- mmu-miR-10a-5p
- mmu-miR-10b-5p
- mmu-miR-1195
- mmu-miR-1199-5p
- mmu-miR-122-5p
- mmu-miR-124-3p
- mmu-miR-125a-5p
- mmu-miR-125b-2-3p
- mmu-miR-125b-5p
- mmu-miR-128-3p
- mmu-miR-129-1-3p
- mmu-miR-129-2-3p
- mmu-miR-129-5p
- mmu-miR-136-5p
- mmu-miR-144-3p
- mmu-miR-149-5p
- mmu-miR-155-5p
- mmu-miR-15a-5p
- mmu-miR-17-5p
- mmu-miR-181a-5p
- mmu-miR-181b-1-3p
- mmu-miR-1896
- mmu-miR-1903
- mmu-miR-190a-5p
- mmu-miR-1941-5p
- mmu-miR-1953
- mmu-miR-199a-5p
- mmu-miR-19b-3p
- mmu-miR-219a-5p
- mmu-miR-22-3p
- mmu-miR-223-3p
- mmu-miR-224-5p
- mmu-miR-24-3p
- mmu-miR-26a-5p
- mmu-miR-27a-5p
- mmu-miR-298-5p
- mmu-miR-301b-3p
- mmu-miR-3057-3p
- mmu-miR-3059-5p
- mmu-miR-3064-3p
- mmu-miR-3064-5p
- mmu-miR-3071-5p
- mmu-miR-3073a-3p
- mmu-miR-3082-5p
- mmu-miR-3085-3p
- mmu-miR-3089-5p
- mmu-miR-3090-3p
- mmu-miR-30a-5p
- mmu-miR-30b-5p
- mmu-miR-30c-5p
- mmu-miR-30d-5p
- mmu-miR-30e-5p
- mmu-miR-3100-5p
- mmu-miR-32-5p
- mmu-miR-324-3p
- mmu-miR-325-3p
- mmu-miR-329-3p
- mmu-miR-338-3p
- mmu-miR-340-5p
- mmu-miR-342-3p
- mmu-miR-345-3p
- mmu-miR-3473c
- mmu-miR-351-5p
- mmu-miR-362-3p
- mmu-miR-375-3p
- mmu-miR-377-3p
- mmu-miR-381-3p
- mmu-miR-384-3p
- mmu-miR-384-5p
- mmu-miR-3964
- mmu-miR-425-5p
- mmu-miR-450b-3p
- mmu-miR-466f-3p
- mmu-miR-466i-3p
- mmu-miR-466q
- mmu-miR-467b-5p
- mmu-miR-467e-5p
- mmu-miR-467f
- mmu-miR-467h
- mmu-miR-483-5p
- mmu-miR-5106
- mmu-miR-5113
- mmu-miR-539-3p
- mmu-miR-541-5p
- mmu-miR-546
- mmu-miR-654-3p
- mmu-miR-669b-5p
- mmu-miR-669c-3p
- mmu-miR-669m-3p
- mmu-miR-670-5p
- mmu-miR-694
- mmu-miR-7001-3p
- mmu-miR-709
- mmu-miR-758-3p
- mmu-miR-7b-5p
- mmu-miR-804
- mmu-miR-9-5p

microRNA set: lipid metabolic process (GO:0006629)
